Organism: Rattus norvegicus
Source: Rat Genome Database disease ontology annotations
Evidence codes: ISO sequence orthology

Genes annotated directly (5):
- Dsc2 (desmocollin 2): ISO from ClinVar PMID:25741868
- Eng (endoglin): ISO from ClinVar PMID:15266205
- Gne (glucosamine (UDP-N-acetyl)-2-epimerase/N-acetylmannosamine kinase): ISO from OMIM; ISO from ClinVar PMID:10330343; ISO from CTD PMID:11916006; 1 more
- Ryr1 (ryanodine receptor 1): ISO from ClinVar PMID:25741868
- Sqstm1 (sequestosome 1): ISO from CTD

Disease: GNE myopathy
A myopathy that is characterized by progressive skeletal muscle atrophy, distal muscle weakness and bilateral foot drop caused by weakness of the anterior tibialis muscles with onset in early adulthood, and that has material basis in mutations in the GNE gene which encodes the rate-limiting enzyme of sialic acid biosynthesis.
Identifier: DOID:0080718
Synonyms: distal myopathy, Nonaka type; DMRV; IBM2; inclusion body myopathy 2; inclusion body myopathy 2, autosomal recessive; inclusion body myopathy, autosomal recessive
Parent terms: is a autosomal recessive disease; is a distal myopathy; is a inclusion body myositis
